regulation of non-canonical Wnt signaling pathway
Rattus norvegicus, Gene Ontology annotations

Any process that modulates the frequency, rate or extent of non-canonical Wnt signaling pathway.

Identifier: GO:2000050
Synonyms: regulation of beta-catenin-independent Wnt receptor signaling pathway; regulation of non-canonical Wnt receptor signaling pathway; regulation of non-canonical Wnt receptor signalling pathway; regulation of non-canonical Wnt-activated signaling pathway
Parent terms: is a regulation of Wnt signaling pathway
Regulates: regulates non-canonical Wnt signaling pathway
Child terms with annotated genes: negative regulation of non-canonical Wnt signaling pathway (7); positive regulation of non-canonical Wnt signaling pathway (13); regulation of Wnt signaling pathway, planar cell polarity pathway (11)
Aspect: biological process
Evidence codes: IEA electronic annotation; ISO sequence orthology

Genes annotated directly (3):
- Daam2 (dishevelled associated activator of morphogenesis 2): involved in, ISO
- Gpc3 (glypican 3): involved in, ISO
- Znrf3 (zinc and ring finger 3): involved in, IEA

Further genes annotated to more specific terms (21):
Rspo1, Rnf213, Abl2, Rspo3, Csnk1e, Sfrp5, Abl1, Dact1, Dab2, Csnk1d, Nphp3, Lrp6, Mir154, Wnt5a, Sfrp1, Sfrp4, Ift80, Mks1, Plekha4, Mllt3, Ankrd6
